X-linked myotubular myopathy-abnormal genitalia syndrome
Homo sapiens, Orphanet rare diseases and associated genes

X-linked myotubular myopathy-abnormal genitalia syndrome is a rare chromosomal anomaly, partial deletion of the long arm of chromosome X, characterized by a combination of clinical manifestations of X-linked myotubular myopathy and a 46,XY disorder of sex development. Patients present with severe form of congenital myopathy and abnormal male genitalia.

Identifier: ORPHA:456328
Parent terms: is a Partial deletion of the long arm of chromosome X syndrome; is a Syndrome with 46,XY difference of sex development; is a Centronuclear myopathy; is a Qualitative or quantitative defects of myotubularin; is a Rare syndromic intellectual disability without multiple congenital anomalies/dysmorphic syndrome

Associated genes (2):
- MAMLD1 (mastermind like domain containing 1): role in the phenotype, PMID:9169146 PMID:26580071
- MTM1 (myotubularin 1): role in the phenotype, PMID:8789451
